Organism: Homo sapiens
Source: Rat Genome Database disease ontology annotations
Evidence codes: EXP inferred from experiment; IAGP association of genotype and phenotype; ISS sequence or structural similarity

Genes annotated directly (3):
- KCNE1 (potassium voltage-gated channel subfamily E regulatory subunit 1): EXP from CTD PMID:9354783; IAGP PMID:16987820; IAGP PMID:9445165; 1 more
- KCNQ1 (potassium voltage-gated channel subfamily Q member 1): EXP from CTD; IAGP from ClinVar; IAGP from ClinVar PMID:10090529; 24 more
- KCNQ1-AS1 (KCNQ1 antisense RNA 1): IAGP from ClinVar; IAGP from ClinVar PMID:14661677; IAGP from ClinVar PMID:25741868

Disease: Jervell-Lange Nielsen syndrome
A form of long QT syndrome that is associated with congenital deafness. It is characterized by abnormal cardioelectrophysiology involving the VOLTAGE-GATED POTASSIUM CHANNEL. It results from mutation of KCNQ1 gene (Subtype 1 or JLN1) or the KCNE1 gene (Subtype 2 or JLN2).
Identifier: DOID:2842
Synonyms: cardio-auditory-syncope syndrome; Cardioauditory Syndrome of Jervell and Lange Nielsen; Deafness, Congenital, and Functional Heart Disease; Jervell and Lange Nielsen Syndrome; Jervell and Lange-Nielson syndrome; Prolonged QT Interval in EKG and Sudden Death
Parent terms: is a long QT syndrome
Child terms with annotated genes: Jervell And Lange-Nielsen Syndrome 2 (1); Jervell And Lange-Nielsen Syndrome 1 (2)
